Increased CD8-positive, Alpha-Beta Memory T Cell Number MP:0010838
Mus musculus, Enrichr library MGI Mammalian Phenotype Level 4 2024

Set type: genes associated with a phenotype
Resource: http://www.informatics.jax.org/

Genes (17):
Arhgef1, Atm, Bach2, Bcl3, Cd22, Cxcr2, Diaph1, Dnajc3, Elmo1, Gk5, Pax5, Pik3r1, Pnp, Ptpn6, Rasgrp1, Syk, Themis
